migraine without aura
Danio rerio, Alliance of Genome Resources disease annotations

A migraine that is characterized by migraine headaches that are not accompanied by an aura.

Identifier: DOID:12783
Synonyms: Common Migraine; Common Migraines; MGOA
Parent terms: is a migraine
Evidence codes: IEA electronic annotation

Associated genes (6):
- eno2 (enolase 2): marker via orthology, IEA based on ENO2 (Hsa)
- ldlra (low density lipoprotein receptor a): implicated via orthology, IEA based on LDLR (Hsa)
- ldlrb (low density lipoprotein receptor b): implicated via orthology, IEA based on LDLR (Hsa)
- s100b (S100 calcium binding protein, beta (neural)): marker via orthology, IEA based on S100B (Hsa)
- tnfa (tumor necrosis factor a (TNF superfamily, member 2)): implicated via orthology, IEA based on TNF (Hsa)
- tnfb (tumor necrosis factor b (TNF superfamily, member 2)): implicated via orthology, IEA based on TNF (Hsa)
